Curated gene-disease associations, DisGeNET
Organism: Homo sapiens

Holoprosencephaly with Fetal Akinesia-Hypokinesia Sequence: GPKOW
Holoprosencephaly, Ectrodactyly, and Bilateral Cleft Lip-Palate: FGFR1
Holt-Oram syndrome: TBX5, SALL4
Homocarnosinase deficiency: CNDP1
Homocarnosinosis: CNDP1
Homocystinuria: CBS, MTRR
Homocystinuria, CblD Type, Variant 1: MMADHC
Homocystinuria-Megaloblastic Anemia due to Defect in Cobalamin Metabolism, CblE Complementation Type: MTRR
Horizontal Nystagmus: RPGRIP1
Human Transmissible Spongiform Encephalopathies, Inherited: PRNP
Human papilloma virus infection: CASP8, VAMP7, CCNA1
Humoral hypercalcemia of malignancy (disorder): PTHLH
Hurler-Scheie Syndrome: IDUA
Hurthle Cell Tumor: KRT7, PVALB
Hyaline Membrane Disease: SFTPB, SFTPC, ABCA3
Hyalinosis, Systemic: ANTXR2
Hyaluronidase Deficiency: HYAL1
Hydatidiform Mole: KHDC3L, NLRP7
Hydatidiform Mole, Partial: KHDC3L, NLRP7
Hydranencephaly: NDE1
Hydranencephaly and Abnormal Genitalia: ARX
Hydranencephaly with Renal Aplasia-Dysplasia: CEP55
Hydrocephalus, Normal Pressure: CFAP43
Hydrolethalus Syndrome 2: KIF7
Hydrolethalus syndrome: KIF7, HYLS1
Hydronephrosis Due To Pujo: TBX18
Hydrops fetalis (type II, congenital): NEU1
Hydrops of placenta: NMNAT2
Hydroxykynureninuria: KYNU
Hydroxymethylbilane Synthase Deficiency: HMBS
Hydroxymethylglutaric aciduria: HMGCL
Hydroxyprolinemia: PRODH2
Hyper-IgM Immunodeficiency Syndrome, Type 1: CD40LG
Hyper-IgM Immunodeficiency Syndrome, Type 2: AICDA, CD40, UNG
Hyper-IgM Immunodeficiency Syndrome, Type 3: CD40, UNG, AICDA
Hyper-IgM Immunodeficiency Syndrome, Type 5: UNG, CD40, AICDA
Hyper-Ige Recurrent Infection Syndrome, Autosomal Dominant: STAT3
Hyper-Immunoglobulin E Syndrome, Autosomal Dominant: STAT3, DOCK8, IFNG
Hyper-Immunoglobulin E Syndrome, Autosomal Recessive: DOCK8, STAT3, IFNG
Hyperaldosteronism, Familial, Type II: CLCN2
